# LKB1 signaling events

Organism: Rattus norvegicus
Source: NCI-Nature Pathway Interaction Database, Enrichment Map gene sets
Note: members projected from human orthologs

Genes (39):
- Akt1s1 (AKT1 substrate 1)
- Brsk1 (BR serine/threonine kinase 1)
- Brsk2 (BR serine/threonine kinase 2)
- Cab39 (calcium binding protein 39)
- Cdc37 (cell division cycle 37, HSP90 cochaperone)
- Creb1 (cAMP responsive element binding protein 1)
- Crtc2 (CREB regulated transcription coactivator 2)
- Ctsd (cathepsin D)
- Esr1 (estrogen receptor 1)
- Etv4 (ETS variant transcription factor 4)
- Ezr (ezrin)
- Gsk3b (glycogen synthase kinase 3 beta)
- Hsp90aa1 (heat shock protein 90 alpha family class A member 1)
- Map2 (microtubule-associated protein 2)
- Mark2 (microtubule affinity regulating kinase 2)
- Mark4 (microtubule affinity regulating kinase 4)
- Mlst8 (MTOR associated protein MLST8)
- Mtor (mechanistic target of rapamycin kinase)
- Myc (MYC proto-oncogene, bHLH transcription factor)
- Prkaca (protein kinase cAMP-activated catalytic subunit alpha)
- Psen2 (presenilin 2)
- Rptor (regulatory associated protein of MTOR, complex 1)
- Sfn (stratifin)
- Sik1 (salt-inducible kinase 1)
- Smad4 (SMAD family member 4)
- Smarcd3 (SWI/SNF related BAF chromatin remodeling complex subunit D3)
- Stk11 (serine/threonine kinase 11)
- Stk11ip (serine/threonine kinase 11 interacting protein)
- Stk26 (serine/threonine kinase 26)
- Strada (STE20 related adaptor alpha)
- Stradb (STE20 related adaptor beta)
- Tp53 (tumor protein p53)
- Tsc1 (TSC complex subunit 1)
- Tsc2 (TSC complex subunit 2)
- Ywhab (tyrosine 3-monooxygenase/tryptophan 5-monooxygenase activation protein, beta)
- Ywhae (tyrosine 3-monooxygenase/tryptophan 5-monooxygenase activation protein, epsilon)
- Ywhag (tyrosine 3-monooxygenase/tryptophan 5-monooxygenase activation protein, gamma)
- Ywhah (tyrosine 3-monooxygenase/tryptophan 5-monooxygenase activation protein, eta)
- Ywhaz (tyrosine 3-monooxygenase/tryptophan 5-monooxygenase activation protein, zeta)
